Phenotype: abnormal telomere length during vegetative growth
Species: Schizosaccharomyces pombe
Database: PomBase single-locus phenotype annotations
Description: A physical cellular phenotype observed in the vegetative growth phase of the life cycle in which telomere length is abnormal.
Identifier: FYPO:0006464
Parent terms: is a abnormal telomere morphology during vegetative growth; is a abnormal telomere length
Child terms with annotated genes: elongated telomeres during vegetative growth (185); shortened telomeres during vegetative growth (49)

Genes whose perturbation gives this phenotype (1):
- taz1 (telomere length regulator): taz1-4R (amino_acid_mutation, Not assayed or wild type, Other) PMID:26088418; taz1-L431R (amino_acid_mutation, Not assayed or wild type, Other) PMID:26088418; taz1-L445R (amino_acid_mutation, Not assayed or wild type, Other) PMID:26088418; 2 more

Further genes annotated to more specific terms (225):
vip1 mlo3 rds1 arg6 trt1 SPOM_SPBC1271.05C atp14 SPOM_SPAPB24D3.03 tel1 met11 mug68 spp1 pku80 est1 meu23 gpx1 swc3 ulp1 rpl2701 mit1 hta1 swi3 blt1 SPOM_SPAC15E1.02C mpn1
ppk6 cul3 ppr8 rad1 SPOM_SPAC5H10.07 ppm1 pfl8 tom70 SPOM_SPCC736.02 SPOM_SPBC365.16 gcn20 SPOM_SPCC622.14 cdc17 rad9 cka1 meu17 mcl1 rad17 ter1 slm1 ura1 SPOM_SPAC17A2.10C SPOM_SPCC757.02C mok13 azr1
rad50 tel2 cld1 poz1 ppk8 SPOM_SPBC887.17 glm1 SPOM_SPAC3F10.16C ctr1 SPOM_SPAC29B12.11C swd1 crb2 rgf2 ecm29 SPOM_SPCC18.17C ste20 SPOM_SPCC417.11C rpl901 wtf21 ker1 tbf1 rho4 mss51 bqt1 hob1
SPOM_SPAC3C7.04 SPOM_SPAC22E12.18 gad8 iws1 gud1 slm9 rdl1 mtl1 tls1 naa35 hrk1 afg1 mre11 ftp105 pst2 arp1 ssb3 ptf2 zfs1 irs4 SPOM_SPAPB24D3.08C rev3 rps1702 nup61 swd22
pho1 spc2 atp11 vps8 tyw3 dsc3 cdc6 tpz1 apc14 mix17 pho7 exo1 swi1 rsa1 dop1 pob3 opa3 pof3 pfh1 yox1 tor1 slx1 top1 rad2 SPOM_SPBC146.02
nbs1 ubp8 mak3 acp2 ckb2 rps1701 gid8 coy1 SPOM_SPAC9.02C fah2 rad3 trx2 SPOM_SPAC1805.14 rad51 ccr1 SPOM_SPBC2A9.03 tmf1 lsk1 pmt3 clr6 nxt3 mcp1 ssb1 mtg1 sck2
alp31 tlg2 ryh1 SPOM_SPBC18H10.05 pku70 dna2 ulp2 SPOM_SPAC926.06C mni1 cdc27 SPOM_SPAC1952.06C rnf170 trm141 csn5 rad26 rrp14 nup132 rpl3001 SPOM_SPAC4G8.04 SPOM_SPAC1687.07 pli1 stm1 SPOM_SPCC63.06 set1 cdc1
SPOM_SPAC6F6.13C rps2201 hus1 pus4 nup60 hip1 clr4 cdc20 sde2 pef1 mpc1 rif1 ypt4 csi2 ypa2 clg1 cho2 cay1 SPOM_SPBC14F5.10C SPOM_SPAC24H6.08 rtt109 rtf2 hmo1 spp2 alm1
rad13 rpl2001 dbl2 tif310 rqh1 pof8 SPOM_SPAC1399.02 ssu72 abc4 sgo1 SPOM_SPAC23C4.09C pot1 bmc1 snf5 raf2 gpd2 stn1 pof5 fzr2 cce1 ccq1 sfr1 rap1 arg7 pol1
